Organism: Homo sapiens
Source: Enrichr library PFOCR Pathways 2023
Set type: genes read from a pathway figure of a published paper
Resource: https://pfocr.wikipathways.org/

Genes (9):
APC, CER1, NLK, RBX1, RBX1-PS, ROCK2, SIAH1, SMAD4, WIF1

Set: PMC4788885 F5
Study: PMC4788885
